Gene set: flow
Species: Homo sapiens
Database: Harmonizome dataset GeneRIF Biological Term Annotations
Set type: biological term
Association: gene-biological term associations from literature-supported statements describing functions of genes
Measurement: association by literature curation

Genes (310):
ABCB1, ABCC1, ABCC2, ABL1, ACE, ACTA1, ADAMTS13, ADD1, ADIPOQ, ADM, ADORA2A, ADRB2, AGER, AGT, AGTR1, AHSG, AKT1, ALB, ALOX15, AMH, AMPD3, ANO2, APOB, APOC2, APOE,
APP, ATF2, ATP1A2, ATP5F1B, ATXN3, B2M, BCAM, BCL2, BCR, BEST2, BET1, BMP2, BRCA1, BTK, C3, CALCA, CAMKK2, CAV1, CCL5, CCN2, CCR1, CD19, CD200, CD28, CD34,
CD36, CD38, CD4, CD40, CD40LG, CD44, CD55, CD63, CD70, CD81, CDH13, CDH5, CDKN1A, CDKN2A, CFH, CFTR, CHCHD4, CHIT1, CITED2, COL1A1, COL3A1, COMT, CRP, CSH1, CSPG4,
CST3, CTSG, CXCL12, CXCL8, CXCR2, CXCR3, CXCR4, CYBB, DRD2, ECE1, EDN1, EPO, ERBB2, ERCC1, ESR1, ESR2, F3, F7, F8, FAS, FCGR3A, FERMT3, FFAR1, FGA, FGB,
FGF9, FGG, FLNA, FLT3, FN1, FOXP3, FUT4, GAB1, GADD45A, GADD45G, GFER, GJA1, GJA4, GJA5, GLP2R, GMFB, GNA11, GNB3, GP1BA, GP5, GP6, GP9, GRN, GSK3B, GSTP1,
HBA1, HDAC5, HGF, HMGCR, HMOX1, HSPA5, HTR2A, ICAM1, IDO1, IFNB1, IGF1, IKBKB, IL10, IL1B, IL21R, IL2RA, IL6, INS, ITGA2, ITGA2B, ITGA4, ITGA9, ITGAL, ITGAM, ITGAV,
ITGB1, ITGB2, ITGB3, KCNA3, KCNK1, KCNN2, KIF3A, KIT, KLF2, KMO, LAMB1, LEP, LGALS13, LGALS3, LIMK1, LIPC, LRRK2, LTF, LYZ, MADCAM1, MAOA, MAPK1, MAPK3, MAPK7, MAPT,
MAVS, MB, MBL2, MCM5, MET, MIF, MIR19A, MIR200C, MIR92A1, MKI67, MMP13, MMP2, MMP7, MMP9, MPO, MTHFR, MTOR, MUC5B, MYBPC3, NCAM1, NCF1, NEWENTRY, NFE2L2, NFKB1, NFKBIA,
NGFR, NHERF1, NLRP3, NOS1, NOS3, NOTCH1, NPM1, NPPA, NPPB, NPR1, NPY, NPY1R, NQO1, NR1H3, OFD1, P2RX1, P2RY1, P2RY12, PAK1, PARP1, PAX5, PDCD1, PDCD5, PDGFD, PECAM1,
PGF, PI4KB, PKD2, PLAU, PLCB2, PON1, PPARGC1A, PRF1, PRKCA, PROCR, PROM1, PRTN3, PTCH1, PTGDR, PTK2, PTPRB, PTPRC, RAC1, RAC2, RELA, REN, RPS19, RPS6KB1, SCGB1A1, SCNN1A,
SCNN1B, SCNN1D, SCNN1G, SDC1, SELE, SELL, SELP, SELPLG, SERPINA12, SERPINE1, SFTPA1, SFTPD, SHH, SIRT1, SLC6A3, SLC6A4, SLC6A6, SMAD1, SOD3, SOST, SPAST, SREBF2, STAT1, STAT5A, TAC3,
TFPI, TFRC, TGFB1, TLR2, TLR3, TLR4, TNF, TNFRSF11B, TNFRSF6B, TNFRSF8, TNFRSF9, TNFSF10, TOPORS, TP53, TRBV6-2, TRPC3, TRPC6, TRPM7, TRPV1, TXNDC16, TXNIP, UCHL1, UTS2, VASP, VCAM1,
VCAN, VEGFA, VEGFC, VIP, VWF, WNT1, XBP1, XIAP, ZAP70, ZBTB7A
